Organism: Homo sapiens
Source: DGIdb

Targets (16):
- GABRA1 (gamma-aminobutyric acid type A receptor subunit alpha1): agonist; ChEMBL
- GABRA2 (gamma-aminobutyric acid type A receptor subunit alpha2): agonist, modulator; ChEMBL, GuideToPharmacology
- GABRA3 (gamma-aminobutyric acid type A receptor subunit alpha3): agonist; ChEMBL
- GABRA4 (gamma-aminobutyric acid type A receptor subunit alpha4): agonist; ChEMBL
- GABRA5 (gamma-aminobutyric acid type A receptor subunit alpha5): agonist; ChEMBL
- GABRA6 (gamma-aminobutyric acid type A receptor subunit alpha6): agonist; ChEMBL
- GABRB1 (gamma-aminobutyric acid type A receptor subunit beta1): agonist; ChEMBL
- GABRB2 (gamma-aminobutyric acid type A receptor subunit beta2): agonist; ChEMBL
- GABRB3 (gamma-aminobutyric acid type A receptor subunit beta3): agonist; ChEMBL
- GABRD (gamma-aminobutyric acid type A receptor subunit delta): agonist; ChEMBL
- GABRE (gamma-aminobutyric acid type A receptor subunit epsilon): agonist; ChEMBL
- GABRG1 (gamma-aminobutyric acid type A receptor subunit gamma1): agonist; ChEMBL
- GABRG2 (gamma-aminobutyric acid type A receptor subunit gamma2): agonist; ChEMBL
- GABRG3 (gamma-aminobutyric acid type A receptor subunit gamma3): agonist; ChEMBL
- GABRP (gamma-aminobutyric acid type A receptor subunit pi): agonist; ChEMBL
- GABRQ (gamma-aminobutyric acid type A receptor subunit theta): agonist; ChEMBL

Compound: DARIGABAT
